# dorsal ventral indirect flight muscle cell

Organism: Drosophila melanogaster
Source: Alliance of Genome Resources curated wild-type expression

Any muscle cell (FBbt:00005074) that is part of some dorsal ventral indirect flight muscle (FBbt:00059069).

Genes expressed here (1):
- Act88F (Actin 88F): (pharate adult stage P15(i), in situ reporter) PMID:22008792; (pharate adult stage P10, in situ reporter) PMID:22008792; 16 more

Further genes annotated to more specific terms (3):
Cyt-b5-r dsx ewg

Identifier: FBbt:00047243
Synonyms: dorsal ventral muscle cell; DVM cell
Parent terms: is a muscle cell of flight power muscle; part of dorsal ventral indirect flight muscle
Child terms with annotated genes: lateral oblique dorsal muscle cell (1); tergosternal muscle cell (3); coxal tergal remotor muscle cell (1)
